microRNA set: TMEM156
Species: Homo sapiens
Database: miEAA, miRTarBase mature

microRNAs (12):
hsa-miR-1236-3p, hsa-miR-124-3p, hsa-miR-1911-3p, hsa-miR-204-5p, hsa-miR-211-5p, hsa-miR-26b-5p, hsa-miR-4755-5p, hsa-miR-5006-3p, hsa-miR-5692a, hsa-miR-623, hsa-miR-6832-3p, hsa-miR-877-3p
